oxidoreductase activity, acting on the CH-NH group of donors, quinone or similar compound as acceptor
Rattus norvegicus, Gene Ontology annotations

Catalysis of an oxidation-reduction (redox) reaction in which a CH-NH group acts as a hydrogen or electron donor and reduces quinone or similar compound.

Identifier: GO:0016649
Parent terms: is a oxidoreductase activity, acting on the CH-NH group of donors
Child terms with annotated genes: electron-transferring-flavoprotein dehydrogenase activity (2); proline dehydrogenase activity (2)
Aspect: molecular function
Evidence codes: IBA biological aspect of ancestor; IEA electronic annotation; ISO sequence orthology

Genes annotated directly (2):
- Prodh1 (proline dehydrogenase 1): enables, ISO
- Prodh2 (proline dehydrogenase 2): enables, IBA; IEA; ISO

Further genes annotated to more specific terms (2):
- Aifm2 (AIF family member 2, ferroptosis suppressor)
- Etfdh (electron transfer flavoprotein dehydrogenase)
